Cell type: Artery cell, Fetal liver
Species: Homo sapiens
Database: CellMarker 2.0
Cell Ontology: CL:1001045
Papers: Comparative analysis of cell lineage differentiation during hepatogenesis in humans and mice at the single-cell transcriptome level. Cell research 2020 (PMID 32690901)
Tissue: Fetal liver
Condition: normal

Marker genes (2):
- ITGA2 (integrin subunit alpha 2): experiment (PMID 32690901)
- ITGB4 (integrin subunit beta 4): experiment (PMID 32690901)
